people
Homo sapiens, Harmonizome dataset GeneRIF Biological Term Annotations

Set type: biological term
Association: gene-biological term associations from literature-supported statements describing functions of genes
Measurement: association by literature curation

Genes (277):
ABCB1, ABCG2, ACE, ACKR1, ACP1, ACTN3, ADA, ADH1C, ADIPOQ, ADIPOR1, ADIPOR2, ADRA2C, ADRB1, AGT, AGTR1, AHRR, APC, APEX1, APOA2, APOA4, APOA5, APOB, APOE, APP, ATF6,
ATP13A2, BCR, BDNF, BMP3, BRAF, CACNA1S, CAPN10, CASR, CAT, CCL2, CD27, CD276, CD36, CDH1, CDKN1A, CETP, CFTR, CHEK2, CHRFAM7A, CHRNA3, CHRNA5, CHRNB4, CLDN4, CLDN5, CLDN7,
CLOCK, CLU, CNR2, COMT, CRH, CRP, CST3, CXCL12, CYBA, CYP11B2, CYP1A1, CYP27B1, CYP2C19, CYP3A4, CYP3A5, DAOA, DCN, DNAAF4, DNM1, DRD2, DRD3, EDN1, EEF1A1, ELP3, ENPP1,
EPHX1, ERBB4, ERCC1, ERCC2, ESR1, EWSR1, F2, F8, FABP2, FCGR3B, FOXA2, FOXP2, FOXP3, FREM1, FTO, FXN, GAD2, GAL, GALR1, GALR2, GALR3, GC, GCG, GCKR, GGT1,
GHRL, GJB2, GJB3, GNB3, GNRH1, GOLM1, GPT, GPX1, GREM2, GRIN1, GRIN2A, GRIN2C, GSTA1, GSTM1, GSTP1, GSTT1, GUCA1A, GUCY1A2, HADHB, HAVCR2, HBA1, HBA2, HFE, HGF, HIF1A,
HLA-A, HLA-B, HLA-C, HLA-DRB1, HLA-G, HMOX1, HNMT, HTR1A, HTR2C, HTT, ICAM1, IDO1, IFNGR1, IFNGR2, IFNL3, IGF1, IL10, IL17A, IL18, IL1RN, IL32, IL33, IL6, INSIG2, ISL1,
ITK, KIR2DL2, KIR2DS2, KL, KLK1, LAMA5, LDLR, LECT2, LEP, LEPQTL1, LIPG, LMNA, LOXL1, LPA, LPL, MASTL, MBL2, MC1R, MECP2, MEF2A, MEFV, MIR1-1, MIR1-2, MITF, MLH1,
MMP3, MMP9, MSH2, MT-ND1, MTHFR, NAMPT, NAT2, NBN, NCF1, NECTIN1, NEWENTRY, NOD2, NOS1AP, NOTCH2, NOX1, NPPB, NQO1, NR1D2, NR4A2, NRG1, NTF4, OPRM1, PADI4, PARP1, PDGFRA,
PER3, PI4KA, PINK1, PLA2G6, PLCE1, PLIN1, POLB, PON1, PON2, PPARG, PPARGC1A, PPM1K, PRNP, PRRT2, PSMB8, PTGDR2, PTGIS, PTGS2, RACK1, RALY, RASGRP1, RBP4, RELN, RGS4, RHCE,
RHD, RYR2, SAA1, SERPINE1, SH3BP2, SIRT1, SLC17A7, SLC1A2, SLC22A12, SLC26A4, SLC2A1, SLC2A9, SLC32A1, SLC45A2, SLC6A4, SNCA, SP110, SRR, TAP1, TAS2R31, TAS2R38, TAS2R43, TCERG1, TERT, TFF2,
TFF3, TH, THBS1, TLR3, TLR4, TLR9, TMEM121, TNF, TNFSF10, TP53, TRPC6, TSC1, TSC2, TST, UCHL1, UGT1A1, UGT1A6, USP24, USP40, VDR, VEGFA, VKORC1, VWF, XPC, XRCC1,
XRCC4, ZFP36
